Platelet degranulation
Homo sapiens, Harmonizome dataset Reactome Pathways 2024

The regulated exocytosis of secretory granules containing preformed mediators such as histamine and serotonin by a platelet. (Gene Ontology, GO_0002576)

Link: https://reactome.org/PathwayBrowser/#/R-HSA-114608
Set type: pathway
Association: protein-pathway associations from curated pathways
Measurement: association by literature curation

Genes (127):
A1BG, A2M, ABCC4, ACTN1, ACTN2, ACTN4, AHSG, ALB, ALDOA, ANXA5, APLP2, APOA1, APOH, APOOL, APP, BRPF3, CALM1, CALU, CAP1, CD109, CD36, CD63, CD9, CDC37L1, CFD,
CFL1, CHID1, CLEC3B, CLU, CTSW, CYB5R1, CYRIB, ECM1, EGF, ENDOD1, F13A1, F5, F8, FAM3C, FERMT3, FGA, FGB, FGG, FLNA, FN1, GAS6, GTPBP2, HABP4, HGF, HRG,
HSPA5, IGF1, IGF2, ISLR, ITGA2B, ITGB3, ITIH3, ITIH4, KNG1, LAMP2, LEFTY2, LGALS3BP, LHFPL2, LY6G6F, MAGED2, MANF, MMRN1, NHLRC2, OLA1, ORM1, ORM2, PCDH7, PCYOX1L, PDGFA, PDGFB,
PECAM1, PF4, PFN1, PHACTR2, PLEK, PLG, PPBP, PPIA, PROS1, PSAP, QSOX1, RAB27B, RARRES2, SCCPDH, SCG3, SELENOP, SELP, SERPINA1, SERPINA3, SERPINA4, SERPINE1, SERPINF2, SERPING1, SOD1, SPARC,
SPP2, SRGN, STXBP2, SYTL4, TAGLN2, TEX264, TF, TGFB1, TGFB2, TGFB3, THBS1, TIMP1, TIMP3, TLN1, TMSB4X, TMX3, TOR4A, TTN, TUBA4A, VCL, VEGFA, VEGFB, VEGFC, VEGFD, VTI1B,
VWF, WDR1
